GO term: 1-phosphatidylinositol-3-kinase regulator activity
Species: Mus musculus
Database: Gene Ontology annotations
Description: Modulates the activity of the enzyme 1-phosphatidylinositol-3-kinase activity.
Identifier: GO:0046935
Synonyms: 1-phosphatidylinositol 3-kinase regulator activity
Parent terms: is a kinase regulator activity
Aspect: molecular function
Evidence codes: IBA biological aspect of ancestor; IDA direct assay; IEA electronic annotation; ISO sequence orthology

Genes annotated directly (5):
- Pik3r1 (phosphoinositide-3-kinase regulatory subunit 1): enables, IBA; ISO
- Pik3r2 (phosphoinositide-3-kinase regulatory subunit 2): enables, IBA
- Pik3r3 (phosphoinositide-3-kinase regulatory subunit 3): enables, IDA PMID:7542745; IBA; ISO; IEA
- Pik3r5 (phosphoinositide-3-kinase regulatory subunit 5): enables, IEA; IBA; ISO
- Pik3r6 (phosphoinositide-3-kinase regulatory subunit 6): enables, IDA PMID:15797027; IEA; IBA
